# congenital heart malformation

Organism: Homo sapiens
Source: GenCC gene-disease validity submissions

Genes (1):
- FOXH1 (forkhead box H1): limited (unknown, Laboratory for Molecular Medicine)

Identifier: MONDO:0019512
